Organism: Homo sapiens
Source: Harmonizome dataset COSMIC Cell Line Gene CNV Profiles
Set type: cell line
Association: gene-cell line associations by copy number variation of gene across cell lines
Measurement: copy number variation by microarray

High copy number (39):
- ZNF804B (zinc finger protein 804B)
- LOC101409256 (cell division cycle 42 pseudogene)
- GTPBP10 (GTP binding protein 10)
- STEAP2 (STEAP2 metalloreductase)
- DPY19L2P4 (DPY19L2 pseudogene 4)
- CLDN12 (claudin 12)
- TEX47 (testis expressed 47)
- STEAP1 (STEAP family member 1)
- DBF4 (DBF4-CDC7 kinase regulatory subunit)
- ABCB1 (ATP binding cassette subfamily B member 1)
- SLC25A40 (solute carrier family 25 member 40)
- RUNDC3B (RUN domain containing 3B)
- STEAP4 (STEAP4 metalloreductase)
- SRI (sorcin)
- CDK14 (cyclin dependent kinase 14)
- FZD1 (frizzled class receptor 1)
- AKAP9 (A-kinase anchoring protein 9)
- ADAM22 (ADAM metallopeptidase domain 22)
- SAMD9 (sterile alpha motif domain containing 9)
- SAMD9L (sterile alpha motif domain containing 9 like)
- CYP51A1 (cytochrome P450 family 51 subfamily A member 1)
- PEX1 (peroxisomal biogenesis factor 1)
- ANKIB1 (ankyrin repeat and IBR domain containing 1)
- HEPACAM2 (HEPACAM family member 2)
- LRRD1 (leucine rich repeats and death domain containing 1)
- ERVW-1 (endogenous retrovirus group W member 1, envelope)
- MGC16142
- SNORA67 (small nucleolar RNA, H/ACA box 67)
- GATAD1 (GATA zinc finger domain containing 1)
- KRIT1 (KRIT1 ankyrin repeat containing)
- RBM48 (RNA binding motif protein 48)
- FAM133B (family with sequence similarity 133 member B)
- MIR4652 (microRNA 4652)
- GNGT1 (G protein subunit gamma transducin 1)
- VPS50 (VPS50 subunit of EARP/GARPII complex)
- CDK6 (cyclin dependent kinase 6)
- CALCR (calcitonin receptor)
- MIR653 (microRNA 653)
- MIR489 (microRNA 489)

Low copy number (14):
- TRGV3 (T cell receptor gamma variable 3)
- ARHGEF35 (Rho guanine nucleotide exchange factor 35)
- ARHGEF5 (Rho guanine nucleotide exchange factor 5)
- OR2A9P (olfactory receptor family 2 subfamily A member 9 pseudogene)
- OR2A7 (olfactory receptor family 2 subfamily A member 7)
- OR2A1 (olfactory receptor family 2 subfamily A member 1)
- ARHGEF34P (Rho guanine nucleotide exchange factor 34, pseudogene)
- CTAGE4 (CTAGE family member 4)
- RNU6-57P (RNA, U6 small nuclear 57, pseudogene)
- PRSS1 (serine protease 1)
- TRGC2 (T cell receptor gamma constant 2)
- TRAC (T cell receptor alpha constant)
- TRDC (T cell receptor delta constant)
- TARP (TCR gamma alternate reading frame protein)

Gene list: SU-DHL-1
